Organism: Canis lupus familiaris
Source: Gene Ontology annotations
Aspect: biological process
Evidence codes: IEA electronic annotation

Genes annotated directly (1):
- CAV3 (caveolin 3): involved in, IEA

GO term: negative regulation of membrane depolarization during cardiac muscle cell action potential
Any process that stops, prevents or reduces the frequency, rate or extent of membrane depolarization during a cardiac muscle cell action potential.
Identifier: GO:1900826
Synonyms: down regulation of membrane depolarization during cardiac muscle cell action potential; down-regulation of membrane depolarization during of cardiac muscle cell action potential; downregulation of membrane depolarization during cardiac muscle cell action potential
Parent terms: is a regulation of membrane depolarization during cardiac muscle cell action potential; is a negative regulation of membrane depolarization
Regulates: negatively regulates membrane depolarization during cardiac muscle cell action potential
